# hsd3b1

Organism: Homo sapiens
Source: Harmonizome dataset GeneRIF Biological Term Annotations
Set type: biological term
Association: gene-biological term associations from literature-supported statements describing functions of genes
Measurement: association by literature curation

Genes (14):
AKR1C3, HTR2A, GNAS, NR4A1, CYP19A1, HSD3B2, SRD5A1, CYP17A1, UGT2B17, SRD5A2, NR4A2, PTPN1, HSD3B1, AKR1C2
